# TBX10 (T-box transcription factor 10)

Organism: Homo sapiens
Source: ChEA3 tissue library, cervix
Content: genes co-expressed with the factor in samples of this tissue

Co-expressed genes (300):
C22orf15, SLC26A1, AL031601.5, CCDC78, TIGD5, TRMT61A, CTF2P, JMJD4, AC002310.13, CRACR2B, AP5B1, C19orf67, CYP2T1P, RP11-216M21.4, LENG9, TEDC1, TMPRSS9, RP11-216L13.21, PROB1, EME2, CARNS1, TAS1R3, LRRC14, PYCR3, SLC33A2,
PHB2, NTN3, RIMBP3, PRAP1, ACTL10, SPSB2, ART5, MCRIP2, FUOM, FAAP100, MAMDC4, C19orf25, CTC-398G3.1, FASTKD4, HAGHL, GS1-393G12.13, AMDHD2, TPRN, GLI4, GTF2IP13, STPG3, MIEF2, SLC16A3, RP11-12A20.4, LRFN4,
BRD2, TTLL8, ZNF646, THAP7, CICP3, ANTKMT, PAXX, ARMC7, MYADML2, TNFRSF12A, FUT7, WDR73, GPR137, MUS81, ASPSCR1, NT5C, ABHD17A, TRIM80P, RAB26, DUS1L, AJM1, PRSS53, PEX11G, MFRP, ARHGAP23P1,
GLTPD2, PLEKHG4, POLM, PKMYT1, PIGQ, LRRC8E, RP11-356C4.6, GGTLC4P, KB-226F1.4, SLC7A5P1, RP11-149F8.4, GPT, IGFALS, NDUFA3P2, NOTUM, PTCRA, SEMA3G, AC037459.4, MIIP, HSD17B1, CTB-60B18.10, IER2, EGLN2, ZNF500, ZNF70P1,
F12, EXTL1, E4F1, KLHL17, C8orf82, TELO2, PLEKHJ1, WDR90, TRPC2, CIAO3, STK11, CATSPERQ, TMEM235, RP11-184B22.2, TRAF4, KAZALD1, PABPN1L, ADCK5, CIMAP1B, LA16C-349E11.1, CARD9, NECAB3, AC005102.1, FBXL9P, TBL3,
NAGS, C3P1, RP4-655L22.4, SLC25A39P1, NKPD1, FASTK, DNAAF8, PYDC1, MYL5, YDJC, BCAR1, IFITM5, METRN, RP5-1147A1.2, SPHK1, APC2, PCNX3, BEST2, CDT1, CHTF18, APBA3, ARRDC1, HCRTR1, SNRPGP18, SLC16A11,
LGR6, NAPRT, CATSPERD, DNASE1L2, SHARPIN, SAMD13, DALRD3, RP11-20I23.3, CTB-180A7.8, RP11-216M21.1, RSPH6A, H3C8, WDR4, XXBAC-BPG111L9.8, FBXL6, NTF6A, AC083822.2, CICP5, ELMO3, MAPK12, STAG3L3, MST1, CTD-2396E7.7, GMPPB, COX6CP7,
RRP7BP, RECQL4, RANBP1, DNM1P47, RP11-436M15.1, NDOR1, DPRXP5, GPR62, GFUS, ALYREF, RELT, LSMEM2, TONSL, GREP1, ZBTB48, RHOT2, MYBPC3, TRAPPC14, SLC38A8, RFNG, TMEM184A, THOC6, TEDC2, CRYGN, ZNF687,
RP11-175B9.2, GH1, ARFRP1, SH2D6, CTD-3222D19.2, SNAPC4, OVOL3, RP11-452D2.2, AC026954.6, UBALD1, SPHK2, OPLAH, AP5Z1, RP11-45M22.4, FCSK, ZNF8-ERVK3-1, ZFPM1, PRSS57, C8G, RHPN1, CATSPER4, BRAT1, RP11-219G17.6, KRABD3, ACP4,
FSCN2, JUNB, RNF207, ATP4A, CAPN10, TRMT11, VWA5B2, PHKG1P2, MYO7B, CALML6, ATAD3B, GPAA1, NCAPH2, PRUNE1P1, LZTR1, RP11-73E6.2, PISD, RP11-727F15.14, PPP1R10, SACK1G, N4BP3, GTSF1L, AGRP, SACK1A, AARS2,
ACBD4, H2AC11, SLC7A10, SLC25A10, AC002984.2, PPP1R16A, SMPD2, CIMIP2A, AC002429.4, GRIN3B, RP1-134O19.3, STAG3L5P, HPS6, ABHD14A-ACY1, TMEM150A, NUBP2, PIM3, NMRK2, NPDC1, CYBC1, ZNF335, DPH7, RP11-154P18.2, POM121L10P, CTDSP1,
LEMD3, SLC49A3, TBC1D29P, TLE3, PRMT2IP, RP11-402P6.15, CSH1, SLC39A13, ENTPD8, MEPCE, TRMT2A, UAP1L1, AC138517.5, CICP9, FAM53A, RP11-666F17.2, F2, BAIAP2, GSG1L2, GRK6, IQCF5, CTB-60E11.12, TTI2, TEPSIN, HES4
